Organism: Mus musculus
Source: miEAA, NPInter mature

microRNAs (8):
- mmu-miR-106a-5p
- mmu-miR-106b-5p
- mmu-miR-17-5p
- mmu-miR-20a-5p
- mmu-miR-20b-5p
- mmu-miR-340-5p
- mmu-miR-6383
- mmu-miR-93-5p

microRNA set: NONMMUG019269
